PD041540
Homo sapiens, Probes & Drugs

Targets (8):
- AKR1B1 (aldo-keto reductase family 1 member B): inhibitor
- AKR1C3 (aldo-keto reductase family 1 member C3): inhibitor
- G6PD (glucose-6-phosphate dehydrogenase): inhibitor
- HMGCR (3-hydroxy-3-methylglutaryl-CoA reductase): inhibitor
- HSD11B1 (hydroxysteroid 11-beta dehydrogenase 1): inhibitor
- HSD17B1 (hydroxysteroid 17-beta dehydrogenase 1): inhibitor
- NOS1 (nitric oxide synthase 1): inhibitor
- PDF (peptide deformylase, mitochondrial): inhibitor
